nitrate transmembrane transport
Pseudomonas aeruginosa PAO1, Gene Ontology annotations

The directed movement of nitrate into, out of or within a cell, or between cells, by means of some agent such as a transporter or pore.

Identifier: GO:0015706
Parent terms: is a transmembrane transport; is a nitrate import
Aspect: biological process
Evidence codes: IBA biological aspect of ancestor; IEA electronic annotation

Genes annotated directly (3):
- narK1 (nitrite extrusion protein 1): involved in, IBA
- nasA (nitrate transporter): involved in, IEA; IBA
- narK2 (nitrite extrusion protein 2): involved in, IEA; IBA
